cardiomyopathy
Drosophila melanogaster, Alliance of Genome Resources disease annotations

A heart disease and a myopathy that is characterized by deterioration of the function of the heart muscle.

Identifier: DOID:0050700
Synonyms: cardiomyopathies; cardiomyopathy with or without skeletal myopathy; Myocardial Disease; Myocardial Diseases; Myocardiopathies; Myocardiopathy
Parent terms: is a heart disease
Child terms with annotated genes: Keshan disease (7); Danon disease (1); intrinsic cardiomyopathy (281); neurodevelopmental disorder with cardiomyopathy, spasticity, and brain abnormalities (1); adult-onset myofibrillar myopathy 2A (8); mitochondrial DNA depletion syndrome 12a (2); Sengers syndrome (4); mitochondrial DNA depletion syndrome 12b (2); congenital myopathy 5 (1); autosomal recessive limb-girdle muscular dystrophy type 2D (2); linear skin defects with multiple congenital anomalies 3 (1); endocardial fibroelastosis (8); endomyocardial fibrosis (3); Kearns-Sayre syndrome (1); systemic primary carnitine deficiency disease (6); extrinsic cardiomyopathy (37); myocarditis (30)
Evidence codes: IEA electronic annotation

Associated genes (239):
- Ac3: marker via orthology, IEA based on Adcy3 (Rno)
- Acer: implicated via orthology, IEA based on Ace2 (Rno) | marker via orthology, IEA based on Ace (Rno)
- AdipoR: marker via orthology, IEA based on Adipor1 (Rno)
- Ae2: implicated via orthology, IEA based on slc4a1a (Dre)
- AIF: marker via orthology, IEA based on Aifm1 (Rno)
- Akt: implicated via orthology, IEA based on Akt1 (Rno), Akt2 (Rno)
- Amnionless: implicated, CEA (P{KK103998}unspecified) PMID:26839388
- AMPKalpha: marker via orthology, IEA based on Prkaa2 (Rno)
- Ance (Angiotensin converting enzyme): marker via orthology, IEA based on Ace (Rno) | implicated via orthology, IEA based on Ace2 (Rno)
- Ance-3: implicated via orthology, IEA based on Ace2 (Rno)
- Ank: implicated via orthology, IEA based on Ank1 (Rno), Ank2 (Rno)
- Ank2: implicated via orthology, IEA based on Ank2 (Rno)
- Ant2: marker via orthology, IEA based on Slc25a4 (Rno)
- arm: marker via orthology, IEA based on Ctnnb1 (Rno) | implicated via orthology, IEA based on JUP (Hsa)
- Arr1: marker via orthology, IEA based on Arrb2 (Rno)
- Arr2: marker via orthology, IEA based on Arrb2 (Rno)
- Ask1 (Apoptotic signal-regulating kinase 1): marker via orthology, IEA based on Map3k5 (Rno)
- AstC-R2: implicated via orthology, IEA based on Oprd1 (Rno)
- Atf3: marker via orthology, IEA based on Atf3 (Rno)
- Atg6: implicated via orthology, IEA based on Becn1 (Rno)
- ATP7: implicated via orthology, IEA based on Atp7a (Rno)
- ATPsynbeta: marker via orthology, IEA based on Atp5f1b (Rno)
- ATPsyndelta: marker via orthology, IEA based on Atp5f1d (Rno)
- BNIP3: implicated via orthology, IEA based on Bnip3 (Rno)
- bs: implicated via orthology, IEA based on SRF (Hsa)
- bsk: marker via orthology, IEA based on Mapk8 (Rno)
- cact: implicated via orthology, IEA based on Nfkbia (Rno)
- Calx: implicated via orthology, IEA based on Slc8a1 (Rno)
- Cat: marker via orthology, IEA based on Cat (Rno)
- CatB (Catalase B): marker via orthology, IEA based on Cat (Rno)
- CDase: implicated, CEA (P{GD3129}unspecified) PMID:29514098
- CG14877: implicated via orthology, IEA based on Npr3 (Rno)
- CG31954 (uncharacterized protein): implicated via orthology, IEA based on KLK1 (Hsa)
- CG32264: marker via orthology, IEA based on PHACTR1 (Hsa)
- CG32683: marker via orthology, IEA based on Arrb2 (Rno)
- CG3961: implicated via orthology, IEA based on Acsl1 (Mmu)
- CG42376: implicated via orthology, IEA based on COA6 (Sce)
- CG4630: implicated via orthology, IEA based on SLC22A5 (Hsa)
- CG7458: implicated via orthology, IEA based on SLC22A5 (Hsa)
- CG7497: implicated via orthology, IEA based on Ptger3 (Rno)
- CG7882 (uncharacterized protein): marker via orthology, IEA based on Slc2a1 (Rno), Slc2a4 (Rno)
- CG8299: implicated via orthology, IEA based on KLK1 (Hsa)
- CG9010: marker via orthology, IEA based on Gapdh (Rno)
- CG9485: implicated via orthology, IEA based on Agl (Rno)
- chic: implicated, CEA (P{UAS-chic.J}unspecified) PMID:26956799
- Cht10: marker via orthology, IEA based on Chit1 (Rno)
- Cht11: marker via orthology, IEA based on Chit1 (Rno)
- Cht4: marker via orthology, IEA based on Chit1 (Rno)
- Cht8: marker via orthology, IEA based on Chit1 (Rno)
- cnc: marker via orthology, IEA based on Nfe2l2 (Rno)
- Ctr1A: implicated, CEA (P{UAS-Ctr1A.RNAi.T}unspecified) PMID:20444417
- Dcp-1: implicated via orthology, IEA based on Casp3 (Rno) | marker via orthology, IEA based on Casp3 (Rno), Casp7 (Rno)
- Decay: implicated via orthology, IEA based on Casp3 (Rno)
- Diap1: marker via orthology, IEA based on Xiap (Rno)
- Diap2: marker via orthology, IEA based on Xiap (Rno)
- Dif: implicated via orthology, IEA based on Rela (Rno)
- dl: implicated via orthology, IEA based on Rela (Rno)
- Drice: implicated via orthology, IEA based on Casp3 (Rno)
- Dsp1: implicated via orthology, IEA based on Hmgb1 (Rno)
- Dyb: implicated via orthology, IEA based on DTNA (Hsa)
- Egfr: implicated, CEA (P{UAS-Egfr.U.A887T}unspecified) PMID:23580199 | marker via orthology, IEA based on Erbb2 (Rno), Erbb4 (Rno)
- ERp60: marker via orthology, IEA based on Pdia3 (Rno)
- Fadd: marker via orthology, IEA based on Fadd (Rno)
- Fas2: marker via orthology, IEA based on NCAM1 (Hsa)
- fh: implicated via orthology, IEA based on FXN (Hsa)
- Fkbp12: marker via orthology, IEA based on Fkbp1b (Rno)
- for (foraging): implicated via orthology, IEA based on Prkg1 (Rno)
- fw: marker via orthology, IEA based on Selp (Rno)
- fzo: marker via orthology, IEA based on Mfn2 (Rno)
- Galphai: marker via orthology, IEA based on Gnai2 (Rno)
- Gapdh1: marker via orthology, IEA based on Gapdh (Rno)
- Gapdh2: marker via orthology, IEA based on Gapdh (Rno)
- GatA (Glutamyl-tRNA amidotransferase, subunit A): implicated via orthology, IEA based on HER2 (Sce)
- Gcn5: implicated, CEA (P{UAS-Gcn5.F304S.FLAG}unspecified) PMID:29768408; CEA (P{TRiP.HMS00941}unspecified) PMID:29768408
- glob1: implicated via orthology, IEA based on Mb (Rno)
- Glut1: marker via orthology, IEA based on Slc2a1 (Rno)
- Got1: marker via orthology, IEA based on Got1 (Rno)
- Gp93: marker via orthology, IEA based on Hsp90b1 (Rno)
- Gprk1: implicated via orthology, IEA based on Grk2 (Rno)
- Gpxl: marker via orthology, IEA based on GPX3 (Hsa)
- gskt (gasket): implicated via orthology, IEA based on Gsk3b (Rno)
- H15: implicated, CEA (H15<nmr-614>) PMID:19074289
- HDAC3: implicated, CEA (P{TRiP.HMS00087}unspecified) PMID:36745702; CEA (P{TRiP.HMC05493}unspecified) PMID:36745702
- hh: marker via orthology, IEA based on Shh (Rno)
- His2A:CG31618: implicated via orthology, IEA based on H2ax (Rno)
- His2A:CG33808: implicated via orthology, IEA based on H2ax (Rno)
- His2A:CG33814: implicated via orthology, IEA based on H2ax (Rno)
- His2A:CG33817: implicated via orthology, IEA based on H2ax (Rno)
- His2A:CG33820: implicated via orthology, IEA based on H2ax (Rno)
- His2A:CG33823: implicated via orthology, IEA based on H2ax (Rno)
- His2A:CG33826: implicated via orthology, IEA based on H2ax (Rno)
- His2A:CG33829 (histone H2A): implicated via orthology, IEA based on H2ax (Rno)
- His2A:CG33832: implicated via orthology, IEA based on H2ax (Rno)
- His2A:CG33835: implicated via orthology, IEA based on H2ax (Rno)
- His2A:CG33838: implicated via orthology, IEA based on H2ax (Rno)
- His2A:CG33841: implicated via orthology, IEA based on H2ax (Rno)
- His2A:CG33844: implicated via orthology, IEA based on H2ax (Rno)
- His2A:CG33847: implicated via orthology, IEA based on H2ax (Rno)
- His2A:CG33850: implicated via orthology, IEA based on H2ax (Rno)
- His2A:CG33853: implicated via orthology, IEA based on H2ax (Rno)
- His2A:CG33856: implicated via orthology, IEA based on H2ax (Rno)
- His2A:CG33859: implicated via orthology, IEA based on H2ax (Rno)
- His2A:CG33862: implicated via orthology, IEA based on H2ax (Rno)
- His2A:CG33865: implicated via orthology, IEA based on H2ax (Rno)
- Ho: marker via orthology, IEA based on Hmox1 (Rno) | implicated via orthology, IEA based on HMOX1 (Hsa), Hmox1 (Rno)
- hop: implicated via orthology, IEA based on Jak2 (Rno)
- Hsc70-1: marker via orthology, IEA based on Hspa1b (Rno)
- Hsc70-3: marker via orthology, IEA based on Hspa5 (Rno)
- Hsc70-4: marker via orthology, IEA based on Hspa1b (Rno)
- Hsp83: marker via orthology, IEA based on Hsp90aa1 (Rno)
- htt: implicated via orthology, IEA based on HTT (Hsa)
- Idgf1: marker via orthology, IEA based on Chit1 (Rno)
- inaC: implicated via orthology, IEA based on Prkcb (Rno)
- InR: marker via orthology, IEA based on Igf1r (Rno)
- Irk1: implicated via orthology, IEA based on Kcnj8 (Rno)
- jp: implicated, CEA (P{KK107921}unspecified) PMID:29208631; CEA (P{XP-U}jp<UAS>) PMID:29208631
- Jra: marker via orthology, IEA based on JUND (Hsa)
- Klf15: implicated, CEA (PBac{WH}Klf15<f06447>) PMID:26839388; CEA (P{TRiP.JF02420}unspecified) PMID:26839388
- krz: marker via orthology, IEA based on Arrb2 (Rno)
- Kul: marker via orthology, IEA based on Adam10 (Rno)
- kuz (kuzbanian): marker via orthology, IEA based on Adam10 (Rno)
- lectin-21Ca: implicated via orthology, IEA based on Mbl1 (Rno)
- lectin-21Cb: implicated via orthology, IEA based on Klrk1 (Rno), Mbl1 (Rno), Olr1 (Rno)
- lectin-29Ca: implicated via orthology, IEA based on Klrk1 (Rno), Mbl1 (Rno), Olr1 (Rno)
- Lgr1: implicated via orthology, IEA based on TSHR (Hsa)
- lic: implicated via orthology, IEA based on MAP2K6 (Hsa)
- List: implicated via orthology, IEA based on SLC6A6 (Hsa)
- LRP1: implicated via orthology, IEA based on Lrp1 (Mmu)
- Mad: implicated via orthology, IEA based on SMAD1 (Hsa)
- MAN1: implicated via orthology, IEA based on Lemd2 (Mmu)
- Marf: marker via orthology, IEA based on Mfn2 (Rno)
- Mcr: marker via orthology, IEA based on A2m (Rno)
- MCU: implicated via orthology, IEA based on mcu (Dre)
- mdy: implicated via orthology, IEA based on DGAT1 (Hsa)
- Med: marker via orthology, IEA based on Smad4 (Rno)
- mew: implicated via orthology, IEA based on Itga7 (Rno)
- Mhc: implicated, CEA (Mhc<5>) PMID:21680742; CEA (Mhc<D45>) PMID:21680742 | implicated via orthology, IEA based on MYH7 (Hsa)
- mid: implicated, CEA (P{UAS-mid.RNAi}unspecified) PMID:19074289
- Mlc-c: implicated via orthology, IEA based on MYL4 (Hsa); IEA based on MYL4 (Hsa), Myl4 (Rno)
- Mp: implicated, CEA (PBac{WH}Mp<f07253>) PMID:23454281
- Myc: marker via orthology, IEA based on Myc (Rno)
- Myd88 (Myd88): implicated via orthology, IEA based on Myd88 (Rno)
- N: marker via orthology, IEA based on Notch1 (Rno)
- ND-75: implicated via orthology, IEA based on Ndufs1 (Rno)
- nec: implicated via orthology, IEA based on SERPINA3 (Hsa)
- nej: marker via orthology, IEA based on Crebbp (Rno), EP300 (Hsa)
- Nep3: marker via orthology, IEA based on Ece1 (Rno)
- Nepl12: marker via orthology, IEA based on Ece1 (Rno)
- Nepl15 (Neprilysin-like 15): marker via orthology, IEA based on Ece1 (Rno)
- Nepl19: marker via orthology, IEA based on Ece1 (Rno)
- Nepl21 (Neprilysin-like 21): marker via orthology, IEA based on Ece1 (Rno)
- Nepl7: marker via orthology, IEA based on Ece1 (Rno)
- nonA: implicated via orthology, IEA based on NONO (Hsa)
- nonA-l: implicated via orthology, IEA based on NONO (Hsa)
- Nos: implicated via orthology, IEA based on Nos3 (Rno); IEA based on NOS3 (Hsa) | marker via orthology, IEA based on Nos1 (Rno), Nos2 (Rno), Nos3 (Rno)
- NPFR: marker via orthology, IEA based on Npy1r (Rno)
- Octbeta2R: implicated via orthology, IEA based on Adrb1 (Rno), Adrb2 (Rno)
- Octbeta3R: implicated via orthology, IEA based on Adrb1 (Rno), Adrb2 (Rno)
- Orct: implicated via orthology, IEA based on SLC22A5 (Hsa)
- p53: marker via orthology, IEA based on Tp53 (Rno)
- park: implicated, CEA (park<13>) PMID:24192653; CEA (P{TRiP.HMS01800}unspecified) PMID:24192653; CEA (P{TRiP.HMS01651}unspecified) PMID:24192653
- PCNA: marker via orthology, IEA based on Pcna (Rno)
- PCNA2: marker via orthology, IEA based on Pcna (Rno)
- Pkc53E: implicated via orthology, IEA based on Prkcb (Rno)
- Pkcdelta: marker via orthology, IEA based on Prkcd (Rno)
- Pld: implicated via orthology, IEA based on Pld2 (Rno)
- pll: marker via orthology, IEA based on Irak1 (Rno)
- PolG1: implicated via orthology, IEA based on POLG (Hsa)
- Pp2B-14D: implicated, CEA (P{UAS-EYFP-Pp2B-14D.act}unspecified) PMID:25081566; CEA (P{tinC-EYFP-Pp2B-14D.act}unspecified) PMID:25081566; CEC (P{tinC-EYFP-Pp2B-14D.act}unspecified) PMID:25081566; 1 more
- put (punt): implicated via orthology, IEA based on ACVR2B (Hsa)
- Raf: implicated, CEA (P{UAS-Raf.RNAi.U}unspecified) PMID:23580199 | implicated via orthology, IEA based on RAF1 (Hsa)
- RagC-D: implicated via orthology, IEA based on rragca (Dre)
- Rap1: implicated via orthology, IEA based on Rap1a (Rno)
- Ras85D: implicated, CEA (P{UAS-Ras85D.V12.U}unspecified) PMID:23580199; CEA (P{UAS-Ras85D.V12.S35}unspecified) PMID:23580199
- rgn: implicated via orthology, IEA based on Olr1 (Rno)
- Rho1: marker via orthology, IEA based on Rhoa (Rno)
- rl: implicated via orthology, IEA based on Mapk1 (Rno), Mapk3 (Rno) | marker via orthology, IEA based on Mapk3 (Rno)
- RNaseZ (Ribonuclease Z): implicated, CEA (PBac{U6-RNaseZ.3xsgRNA}unspecified|PBac{4xtinCΔ4-Cas9}unspec) PMID:37228086; CEA (P{RNaseZ.F155L.ΔPAM.V5}unspecified|PBac{4xtinCΔ4-Cas9}unspec) PMID:37228086; CEA (P{RNaseZ.T494I.ΔPAM.V5}unspecified|PBac{4xtinCΔ4-Cas9}unspec) PMID:37228086
- Rph: implicated, CEA (P{TRiP.JF01970}unspecified) PMID:34315987; CEA (P{KK107492}unspecified) PMID:34315987
- Rrp1: marker via orthology, IEA based on Apex1 (Rno)
- rt: implicated via orthology, IEA based on POMT1 (Hsa)
- ry (rosy): implicated via orthology, IEA based on Xdh (Rno)
- Scgdelta: implicated, CEA (Scgδ<840>) PMID:21138941
- Scox: implicated via orthology, IEA based on SCO2 (Sce)
- SdhA: implicated via orthology, IEA based on SDH1 (Sce)
- SERCA: marker via orthology, IEA based on Atp2a2 (Rno) | implicated via orthology, IEA based on Atp2a1 (Rno)
- sesB: marker via orthology, IEA based on Slc25a4 (Rno)
- sgg: implicated via orthology, IEA based on Gsk3b (Rno)
- sima: implicated via orthology, IEA based on EPAS1 (Hsa), Hif1a (Rno) | marker via orthology, IEA based on Hif1a (Rno)
- Sk1: implicated, CEA (P{GD9386}unspecified) PMID:29514098
- Sk2 (Sphingosine kinase 2): implicated, CEA (P{SUPor-P}Sk2<KG05894>) PMID:29514098; CEA (P{GD10910}unspecified) PMID:29514098
- SLC22A: implicated via orthology, IEA based on SLC22A5 (Hsa)
- Smox: implicated via orthology, IEA based on Smad3 (Rno)
- Sod1: implicated via orthology, IEA based on SOD1 (Hsa), Sod1 (Rno)
- Sod2: implicated via orthology, IEA based on SOD2 (Hsa)
- Sod3: implicated via orthology, IEA based on SOD1 (Hsa), Sod1 (Rno)
- Sodh1: marker via orthology, IEA based on Sord (Rno)
- Sodh2: marker via orthology, IEA based on Sord (Rno)
- SPARC: implicated, CEA (P{UAS-SPARC.M}unspecified) PMID:29032244
- spn-A: implicated via orthology, IEA based on Rad51 (Rno)
- Spn27A (Serpin 27A): implicated via orthology, IEA based on SERPINA3 (Hsa), SERPING1 (Hsa)
- Spn28B (Serpin 28B): implicated via orthology, IEA based on SERPINA3 (Hsa)
- Spn28Da: implicated via orthology, IEA based on SERPINA3 (Hsa)
- Spn28Db: implicated via orthology, IEA based on SERPINA3 (Hsa)
- Spn28Dc: implicated via orthology, IEA based on SERPINA3 (Hsa), Serpine1 (Rno)
- Spn28F: implicated via orthology, IEA based on SERPINA3 (Hsa)
- Spn31A: implicated via orthology, IEA based on SERPINA3 (Hsa)
- Spn38F: implicated via orthology, IEA based on SERPINA3 (Hsa)
- Spn42Dd: implicated via orthology, IEA based on SERPINA3 (Hsa)
- Spn43Aa (Serpin 43Aa): implicated via orthology, IEA based on SERPINA3 (Hsa)
- Spn47C: implicated via orthology, IEA based on SERPINA3 (Hsa)
- Spn53F: implicated via orthology, IEA based on SERPINA3 (Hsa)
- Spn55B: implicated via orthology, IEA based on SERPINA3 (Hsa)
- Spn88Ea: implicated via orthology, IEA based on SERPINA3 (Hsa)
- Spn88Eb: implicated via orthology, IEA based on SERPINA3 (Hsa)
- Src42A: marker via orthology, IEA based on Blk (Rno)
- srl: implicated via orthology, IEA based on Ppargc1a (Mmu)
- ss: implicated via orthology, IEA based on Ahr (Rno)
- Stat92E: implicated via orthology, IEA based on Stat1 (Rno), Stat3 (Rno)
- stv: implicated via orthology, IEA based on bag3 (Dre)
- sut1: marker via orthology, IEA based on Slc2a4 (Rno)
- sut2: marker via orthology, IEA based on Slc2a1 (Rno), Slc2a4 (Rno)
- sut3: marker via orthology, IEA based on Slc2a4 (Rno)
- Tak1: marker via orthology, IEA based on Map3k7 (Rno)
- Takl1: marker via orthology, IEA based on Map3k7 (Rno)
- Taz: implicated via orthology, IEA based on Tafazzin (Mmu)
- Tehao (tehao): implicated via orthology, IEA based on Tlr4 (Rno) | marker via orthology, IEA based on Tlr2 (Rno), Tlr4 (Rno)
- Timp: marker via orthology, IEA based on Timp2 (Rno), Timp4 (Rno)
- Tl: implicated via orthology, IEA based on Tlr4 (Rno) | marker via orthology, IEA based on Tlr2 (Rno), Tlr4 (Rno)
- Toll-9: marker via orthology, IEA based on Tlr2 (Rno)
- Tollo: implicated via orthology, IEA based on Tlr4 (Rno)
- Try29F: implicated via orthology, IEA based on KLK1 (Hsa)
- tsr: marker via orthology, IEA based on Cfl1 (Rno)
- up: implicated, CEA (up<101>) PMID:25583313; CEA (up<101>) PMID:24221941; CEA (up<101>) PMID:11359941 | implicated via orthology, IEA based on tnnt2a (Dre)
- VhaAC39-1: implicated via orthology, IEA based on Atp6v0d1 (Mmu)
- VhaAC39-2: implicated via orthology, IEA based on Atp6v0d1 (Mmu)
- vn: marker via orthology, IEA based on Nrg1 (Rno)
- wupA: implicated, CEA (wupA<hdp-2>) PMID:25583313; CEA (wupA<hdp-2>) PMID:11359941; CEC (wupA<hdp-2>) PMID:11359941
- Zasp52: implicated via orthology, IEA based on alp-1 (Cel)

Further genes annotated to more specific terms (224):
ND-B14.5AL, CanA-14F, Fhos, Csl4, mbl, Mmp2, RpLP1, CtsL4, sta, Spps, tmod, Ance-4, CCT3, SdhAL, tup, DAAM, svp, RpL3, CCT7, COX7A, Hsp67Ba, mys, Su(H), ND-49, wry,
Nepl14, Shmt, usp, CG4461, mir-1, CanB, qua, YME1L, Dys, CG14270, Cam, Hsp26, spo, bru3, Traf6, SNF4Agamma, Cyp4d8, Rbfox1, Mrtf, Ca-beta, MnM, Act57B, Dip-C, CtsL1, Mi-2,
Snmp2, Lamp1, hpo, stg1, KCNQ, Alg10, Hsp67Bc, RyR, Mlc2, para, COX6B, Desat1, cher, RpS17, TfAP-2, Rtf1, CG14740, capt, mRpS33, CG15283, Actn, eya, CG1598, RpS3, Pde9,
Ppcdc, Corin, CalpA, Stim, ana3, RpS6, Ser, Lztr1, fliI, bves, Egm, CanB2, Ogdh, Tm1, TrpA1, 14-3-3epsilon, Act88F, CCT6, Mulk, pnr, CG13133, mIF3, sub, Dcr-1, eEF1alpha2,
Psn, Nepl5, COX7AL2, Itpr, CG32281, Rab1, tko, mt:ATPase6, sqh, Trpgamma, CG17928, Snmp1, pros, shg, CG3803, Pfrx, Sur, CrebB, ND-B14.5A, CG15651, Trx2, Galphaq, Drp1, trp, Cyp304a1,
ph-d, Mef2, Ppcs, CCT5, ham, Cyp18a1, CG42319, Sirup, Axn, CG31715, COX7AL, jar, bt, Syn1, Dg, lwr, kdn, CG13018, Ca-alpha1D, ph-p, mRpS2, Tmem43, MED1, RhoGAP102A, Hr3,
Ccn, l(2)efl, S6k, CG18528, trpl, CG7423, gpp, Irk2, NP15.6, CG7394, TrxT, Ance-5, Spn42Dc, 5-HT2B, Cyp305a1, pad, p120ctn, Mlc1, Delta, CalpB, Tace, CG13473, Orct2, TFAM, RpS13,
LamC, CaMKII, Hsp23, Cyp303a1, RpS5a, mib1, Mlp84B, CtsK2, Tm2, RpL5, Mtch, Scgalpha, SdhD, alpha-Cat, Ance-2, CG6126, ND-49L, Lam, RpL27A, CtsL2, ERR, Sh, mnb, csw, sei,
Vinc, FoxP, CG3764, Nurf-38, Gel, phtm, CG13367, Hsp22, Ilk, Octbeta1R, Orai, sls, Cdk8, dhd, RpS15Aa, CCT4, Cirl, spok, flr, RpS3A, Sirt1, Hasp, Pu, eEF1alpha1
